# UPC2 (Upc2p)

Organism: Saccharomyces cerevisiae
Source: TFLink, small-scale evidence

Targets (37):
- ANB1 (translation elongation factor eIF-5A): quantitative reverse transcription pcr [Yeastract]; PMID 24170807, 16783004
- ARO9 (aromatic-amino-acid:2-oxoglutarate transaminase): Identification by mass spectrometry [Yeastract]; PMID 23388641, 24170807
- AUS1 (ATP-binding cassette sterol transporter AUS1): array technology,array technology/partial DNA sequence identification by hybridization,northern blot [Yeastract]; PMID 24170807, 12077145, 16880382
- COX5B (cytochrome c oxidase subunit Vb): quantitative reverse transcription pcr [Yeastract]; PMID 24170807, 16783004
- CWP2 (Cwp2p): northern blot [Yeastract]; PMID 11292809, 24170807
- DAN1 (Dan1p): array technology,northern blot,quantitative reverse transcription pcr,tag visualisation by enzyme assay [Yeastract]; PMID 24170807, 12077145, 16783004, 11238402
- DAN4 (Dan4p): array technology,northern blot,quantitative reverse transcription pcr [Yeastract]; PMID 24170807, 12077145, 16783004, 11238402
- DST1 (transcription elongation factor DST1): tag visualisation by enzyme assay [Yeastract]; PMID 24170807, 26448198
- ECM22 (Ecm22p): quantitative reverse transcription pcr,tag visualisation by enzyme assay [Yeastract]; PMID 24170807, 16055745, 16783004
- ERG1 (squalene monooxygenase): array technology/partial DNA sequence identification by hybridization,reverse transcription pcr [Yeastract]; PMID 24163365, 24170807, 16880382
- ERG10 (acetyl-CoA C-acetyltransferase): quantitative reverse transcription pcr [Yeastract]; PMID 24170807, 16783004
- ERG11 (sterol 14-demethylase): array technology,northern blot,quantitative reverse transcription pcr,reverse transcription pcr,tag visualisation by enzyme assay [Yeastract]; PMID 29263028, 25655993, 24170807, 21299653, 12077145, 26448198
- ERG2 (C-8 sterol isomerase ERG2): array technology/partial DNA sequence identification by hybridization,electrophoretic mobility shift assay,northern blot,quantitative reverse transcription pcr,tag visualisation by enzyme assay [Yeastract]; PMID 11533229, 16055745, 16783004, 25655993, 20385592, 24170807 and 1 more
- ERG25 (methylsterol monooxygenase): array technology,array technology/partial DNA sequence identification by hybridization,northern blot [Yeastract]; PMID 20385592, 16880382, 24170807, 24163365, 12077145
- ERG3 (C-5 sterol desaturase): array technology,northern blot,quantitative reverse transcription pcr,tag visualisation by enzyme assay [Yeastract]; PMID 11533229, 16055745, 29263028, 16783004, 24170807, 24163365 and 2 more
- FHN1 (Fhn1p): array technology,array technology/partial DNA sequence identification by hybridization,tag visualisation by enzyme assay [Yeastract]; PMID 24170807, 12077145, 16880382, 26448198
- FLO11 (Flo11p): Identification by mass spectrometry,tag visualisation by enzyme assay [Yeastract]; PMID 23388641, 24170807, 26448198
- HES1 (oxysterol-binding protein related protein HES1): array technology,array technology/partial DNA sequence identification by hybridization,northern blot [Yeastract]; PMID 24170807, 12077145, 16880382
- IDI1 (isopentenyl-diphosphate delta-isomerase IDI1): quantitative reverse transcription pcr [Yeastract]; PMID 24170807, 16783004
- IXR1 (DNA-binding transcription repressor IXR1): northern blot [Yeastract]; PMID 24170807, 19807692
- NCP1 (NADPH--hemoprotein reductase): array technology,tag visualisation by enzyme assay [Yeastract]; PMID 12077145, 24170807, 26448198
- NPR1 (serine/threonine protein kinase NPR1): tag visualisation by enzyme assay [Yeastract]; PMID 24170807, 26448198
- PAU23 (seripauperin PAU23): array technology,array technology/partial DNA sequence identification by hybridization,northern blot,quantitative reverse transcription pcr [Yeastract]; PMID 16783004, 11238402, 16880382, 24170807, 12077145
- PAU24 (seripauperin PAU24): array technology,northern blot [Yeastract]; PMID 12077145, 24170807, 11238402
- PDR11 (ATP-binding cassette multidrug transporter PDR11): array technology,array technology/partial DNA sequence identification by hybridization,northern blot [Yeastract]; PMID 24170807, 12077145, 16880382
- PDR5 (ATP-binding cassette multidrug transporter PDR5): array technology,northern blot [Yeastract]; PMID 12077145, 24170807, 11943786
- PRM1 (pheromone-regulated protein PRM1): array technology,array technology/partial DNA sequence identification by hybridization,tag visualisation by enzyme assay [Yeastract]; PMID 24170807, 12077145, 16880382, 28986257
- PRM4 (pheromone-regulated protein PRM4): array technology,tag visualisation by enzyme assay [Yeastract]; PMID 12077145, 24170807, 28986257
- ROX1 (Rox1p): northern blot [Yeastract]; PMID 24170807, 19807692
- RTA1 (Rta1p): tag visualisation by enzyme assay [Yeastract]; PMID 22129104, 24170807
- SET4 (Set4p): array technology/partial DNA sequence identification by hybridization,quantitative reverse transcription pcr,western blot [Yeastract]; PMID 29263028, 24170807, 16880382
- TIR1 (GPI-anchored mannoprotein): array technology,array technology/partial DNA sequence identification by hybridization,northern blot,quantitative reverse transcription pcr [Yeastract]; PMID 16783004, 20385592, 11238402, 24170807, 11292809, 12077145
- TIR2 (putative GPI-anchored mannoprotein): array technology/partial DNA sequence identification by hybridization,northern blot [Yeastract]; PMID 20385592, 11238402, 24170807
- TIR3 (Tir3p): array technology,array technology/partial DNA sequence identification by hybridization,northern blot [Yeastract]; PMID 24170807, 12077145, 16880382, 11238402
- TIR4 (Tir4p): array technology,array technology/partial DNA sequence identification by hybridization,northern blot [Yeastract]; PMID 11238402, 16880382, 24170807, 11292809, 12077145
- UPC2 (Upc2p): array technology,array technology/partial DNA sequence identification by hybridization,northern blot,tag visualisation by enzyme assay [Yeastract]; PMID 20385592, 16880382, 24170807, 24163365, 12077145
- YML083C (uncharacterized protein): array technology/partial DNA sequence identification by hybridization,tag visualisation by enzyme assay [Yeastract]; PMID 24170807, 12673627, 16880382
